Organism: Sus scrofa
Source: Gene Ontology annotations
Aspect: biological process
Evidence codes: IEA electronic annotation

Genes annotated directly (2):
- CNRIP1 (cannabinoid receptor interacting protein 1): involved in, IEA
- FAAH (fatty acid amide hydrolase): involved in, IEA

GO term: regulation of trans-synaptic signaling by endocannabinoid, modulating synaptic transmission
Any process that modulates the frequency, rate or extent of trans-synaptic signaling by endocannabinoid, modulating synaptic transmission.
Identifier: GO:0150036
Parent terms: is a modulation of chemical synaptic transmission
Regulates: regulates trans-synaptic signaling by endocannabinoid, modulating synaptic transmission
